Organism: Macaca mulatta
Source: Gene Ontology annotations
Aspect: biological process
Evidence codes: IBA biological aspect of ancestor; IEA electronic annotation

Genes annotated directly (1):
- SPATA18 (spermatogenesis associated 18): involved in, IBA; IEA

GO term: mitophagy by internal vacuole formation
The process in which cells degrade mitochondria by inducing a vacuole-like structure which directly engulfs and degrades the unhealthy mitochondria by accumulating lysosomes.
Identifier: GO:0035695
Parent terms: is a autophagy of mitochondrion
